SPATA6L (Homo sapiens): relations recorded in MSigDB transcription factor motif sets

SPATA6L has its expression controlled by MAZ; MEF2A.